Structure: M.dlpa male
Species: Caenorhabditis elegans
Database: WormBase anatomy annotations
Description: post-embryonic cell of the pedigree M.dlpa, in male animals.
Identifier: WBbt:0007824
Parent terms: is a male-specific; is a post-embryonic cell

Genes expressed here (1):
- hlh-8 (Twist-related protein): WBPaper00003174
